mmu-miR-883a-5p
Mus musculus, DIANA-TarBase v9

Targets supported by HITS-CLIP (4):
- Rock1 (Rho-associated coiled-coil containing protein kinase 1)
- Kdm8 (lysine (K)-specific demethylase 8)
- Foxk1 (forkhead box K1)
- Ndrg2 (N-myc downstream regulated gene 2)
